microRNA set: peptide binding (GO:0042277)
Species: Rattus norvegicus
Database: miEAA, GO Annotations indirect mature

microRNAs (8):
rno-miR-141-3p rno-miR-17-5p rno-miR-21-5p rno-miR-27a-3p rno-miR-27a-5p rno-miR-27b-3p rno-miR-290 rno-miR-29a-3p
